Compound: PD138689
Species: Homo sapiens
Database: Probes & Drugs

Targets (4):
- CTSK (cathepsin K): covalent; biochemical pActivity 7.77
- CTSL (cathepsin L): covalent; biochemical pActivity 7.64
- CTSS (cathepsin S): covalent; biochemical pActivity 7.55
- CTSB (cathepsin B): biochemical pActivity 7.1
